microRNA set: regulation of sensory perception of pain (GO:0051930)
Species: Homo sapiens
Database: miEAA, GO Annotations indirect mature

microRNAs (139):
- hsa-let-7a-5p
- hsa-let-7b-5p
- hsa-miR-103a-3p
- hsa-miR-106a-5p
- hsa-miR-106b-5p
- hsa-miR-1193
- hsa-miR-1253
- hsa-miR-126-5p
- hsa-miR-142-3p
- hsa-miR-150-5p
- hsa-miR-15a-5p
- hsa-miR-15b-5p
- hsa-miR-16-5p
- hsa-miR-17-5p
- hsa-miR-186-3p
- hsa-miR-1913
- hsa-miR-195-5p
- hsa-miR-196a-5p
- hsa-miR-1976
- hsa-miR-205-5p
- hsa-miR-20a-5p
- hsa-miR-20b-5p
- hsa-miR-210-5p
- hsa-miR-223-3p
- hsa-miR-223-5p
- hsa-miR-24-3p
- hsa-miR-297
- hsa-miR-302a-3p
- hsa-miR-302b-3p
- hsa-miR-302c-3p
- hsa-miR-302d-3p
- hsa-miR-302e
- hsa-miR-30c-5p
- hsa-miR-3153
- hsa-miR-3200-5p
- hsa-miR-320a-3p
- hsa-miR-320b
- hsa-miR-320c
- hsa-miR-320d
- hsa-miR-320e
- hsa-miR-324-3p
- hsa-miR-330-3p
- hsa-miR-335-5p
- hsa-miR-33b-3p
- hsa-miR-3609
- hsa-miR-3659
- hsa-miR-3672
- hsa-miR-372-3p
- hsa-miR-373-3p
- hsa-miR-374b-3p
- hsa-miR-375-3p
- hsa-miR-378a-5p
- hsa-miR-3908
- hsa-miR-3926
- hsa-miR-3942-5p
- hsa-miR-3973
- hsa-miR-424-5p
- hsa-miR-4251
- hsa-miR-4329
- hsa-miR-4427
- hsa-miR-4429
- hsa-miR-4466
- hsa-miR-4524a-3p
- hsa-miR-4524a-5p
- hsa-miR-4524b-3p
- hsa-miR-4524b-5p
- hsa-miR-4666b
- hsa-miR-4680-3p
- hsa-miR-4703-5p
- hsa-miR-4706
- hsa-miR-4731-5p
- hsa-miR-4733-5p
- hsa-miR-4749-5p
- hsa-miR-4766-3p
- hsa-miR-4778-5p
- hsa-miR-4786-3p
- hsa-miR-4795-3p
- hsa-miR-4796-3p
- hsa-miR-495-3p
- hsa-miR-497-5p
- hsa-miR-5004-3p
- hsa-miR-503-5p
- hsa-miR-511-3p
- hsa-miR-515-3p
- hsa-miR-5187-3p
- hsa-miR-5197-5p
- hsa-miR-519d-3p
- hsa-miR-519e-3p
- hsa-miR-520a-3p
- hsa-miR-520b-3p
- hsa-miR-520c-3p
- hsa-miR-520d-3p
- hsa-miR-520e-3p
- hsa-miR-526b-3p
- hsa-miR-539-5p
- hsa-miR-548ah-5p
- hsa-miR-548l
- hsa-miR-548s
- hsa-miR-567
- hsa-miR-574-5p
- hsa-miR-578
- hsa-miR-586
- hsa-miR-607
- hsa-miR-624-3p
- hsa-miR-627-3p
- hsa-miR-637
- hsa-miR-640
- hsa-miR-646
- hsa-miR-6728-3p
- hsa-miR-6733-5p
- hsa-miR-6739-5p
- hsa-miR-675-3p
- hsa-miR-675-5p
- hsa-miR-6751-5p
- hsa-miR-6752-5p
- hsa-miR-6761-5p
- hsa-miR-6770-5p
- hsa-miR-6778-3p
- hsa-miR-6790-3p
- hsa-miR-6803-5p
- hsa-miR-6821-3p
- hsa-miR-6835-5p
- hsa-miR-6838-5p
- hsa-miR-6842-5p
- hsa-miR-6843-3p
- hsa-miR-6848-3p
- hsa-miR-6864-3p
- hsa-miR-6867-5p
- hsa-miR-6870-3p
- hsa-miR-6881-5p
- hsa-miR-6886-3p
- hsa-miR-7-5p
- hsa-miR-7110-5p
- hsa-miR-7151-5p
- hsa-miR-744-5p
- hsa-miR-7855-5p
- hsa-miR-877-3p
- hsa-miR-93-5p
- hsa-miR-938
